IRX5 (Homo sapiens): relations recorded in MSigDB transcription factor motif sets

IRX5 has its expression controlled by CEBPA; CRX; FOXA1; FOXN1; GATA1; GATA3; GTF2A1; GTF2A2; HMGA1; LEF1; LHX3; MECOM; MYOD1; NF1; NFE2L1; PITX2; SMAD3; SP1; SPZ1; STAT3; STAT6; TCF3; VSX1; YY1; ZBTB14.
IRX5 has its expression controlled by ZEB1.